# regulation of regulatory ncRNA processing

Organism: Canis lupus familiaris
Source: Gene Ontology annotations
Aspect: biological process
Evidence codes: IBA biological aspect of ancestor; IEA electronic annotation

Any process that modulates the frequency, rate or extent of regulatory non-coding RNA processing.

Genes annotated directly (3):
- PRKRA (protein activator of interferon induced protein kinase EIF2AK2): involved in, IBA; IEA
- A0A8I3MZW6: involved in, IEA
- TARBP2 (TARBP2 subunit of RISC loading complex): involved in, IBA; IEA

Further genes annotated to more specific terms (7):
BCDIN3D, BMP4, DGCR8, STAT3, TGFB1, TRUB1, ZC3H10

Identifier: GO:0070920
Synonyms: regulation of gene silencing by RNA, production of guide RNA; regulation of gene silencing by RNA, production of small RNA
Parent terms: is a regulation of gene silencing by regulatory ncRNA; is a regulation of primary metabolic process
Regulates: regulates regulatory ncRNA processing
Child terms with annotated genes: regulation of siRNA processing (1); regulation of miRNA processing (8)
